# photosensitive trichothiodystrophy 1

Organism: Saccharomyces cerevisiae S288C
Source: Alliance of Genome Resources disease annotations
Evidence codes: IEA electronic annotation

A photosensitive trichothiodystrophy that has material basis in homozygous or compound heterozygous mutation in the ERCC2 gene on chromosome 19q13.32.

Associated genes (1):
- RAD3 (TFIIH/NER complex ATP-dependent 5'-3' DNA helicase subunit RAD3): implicated via orthology, IEA based on ERCC2 (Hsa)

Identifier: DOID:0111873
Synonyms: Congenital Ichthyosis with Trichothiodystrophy; ICHTHYOSIFORM ERYTHRODERMA WITH HAIR ABNORMALITY AND MENTAL AND GROWTH RETARDATION; trichothiodystrophy type 1; TTD1; TTDP
Parent terms: is a autosomal recessive disease; is a intellectual disability; is a ichthyosis; is a ectodermal dysplasia; is a photosensitive trichothiodystrophy; is a nail disease; is a hair disease
